quaternary ammonium group transport
Pseudomonas aeruginosa PAO1, Gene Ontology annotations

The directed movement into, out of or within a cell, or between cells, by means of some agent such as a transporter or pore of quaternary ammonium compounds, any compound that can be regarded as derived from ammonium hydroxide or an ammonium salt by replacement of all four hydrogen atoms of the NH4+ ion by organic groups.

Identifier: GO:0015697
Synonyms: quaternary amine transport; quaternary ammonium compound transport
Parent terms: is a nitrogen compound transport
Child terms with annotated genes: amino-acid betaine transport (18)
Aspect: biological process
Evidence codes: IEA electronic annotation

Genes annotated directly (1):
- PA3538 (ABC transporter ATP-binding protein): involved in, IEA

Further genes annotated to more specific terms (18):
- PA3889 (ABC transporter)
- PA5377 (ABC transporter permease)
- PA5095 (ABC transporter permease)
- PA3236 (glycine betaine-binding protein)
- PA5094 (ABC transporter ATP-binding protein)
- PA4990 (SMR multidrug efflux transporter)
- sdaB (L-serine dehydratase)
- PA3891 (ABC transporter ATP-binding protein)
- PA5388 (hypothetical protein)
- PA5291 (choline transporter)
- PA1541 (drug efflux transporter)
- PA3888 (ABC transporter permease)
- PA5378 (hypothetical protein)
- PA1540 (multidrug efflux system protein MdtI)
- PA2761 (hypothetical protein)
- PA5376 (ABC transporter ATP-binding protein)
- PA2762 (hypothetical protein)
- PA3890 (ABC transporter permease)
